leaf stomatal pore, leaf
Oryza sativa, Plant Cell Marker DataBase

Plant Ontology: PO:0025235
Tissue: leaf

Markers, experimental evidence (1):
- LOC_Os12g02870: PMID 12974810
